# combined oxidative phosphorylation deficiency 27

Organism: Mus musculus
Source: Alliance of Genome Resources disease annotations
Evidence codes: IEA electronic annotation

A combined oxidative phosphorylation deficiency that has material basis in homozygous or compound heterozygous mutation in the CARS2 gene on chromosome 13q34.

Associated genes (1):
- Cars2 (cysteinyl-tRNA synthetase 2, mitochondrial): implicated via orthology, IEA based on CARS2 (Hsa)

Identifier: DOID:0111489
Synonyms: CARS2-RELATED CONDITION; combined oxidative phosphorylation defect type 27; COXPD27
Parent terms: is a autosomal recessive disease; is a combined oxidative phosphorylation deficiency
